Organism: Homo sapiens
Source: Harmonizome dataset COMPARTMENTS Text-mining Protein Localization Evidence Scores
Set type: cellular component
Association: protein-cellular component associations from automated text-mining of biomedical literature
Measurement: association by text-mining

Genes (18):
AIFM3 MAP2K5 PIR MAPK7 ATF1 PARP1 PTPN13 CASP3 TRAF3 LMNB1 CASP7 DNTT HMGCR IRS1 LMNA PLAU JUN H2AX

Gene set: cytoplasmic chromatin
The ordered and organized complex of DNA, protein, and sometimes RNA, that forms the chromosome in the cytoplasm. (Gene Ontology, GO_0000789)
